# AKT phosphorylates targets in the cytosol

Organism: Rattus norvegicus
Source: Reactome, Enrichment Map gene sets
Note: members projected from human orthologs

Genes (11):
Akt1, Akt1s1, Akt2, Akt3, Casp9, Cdkn1a, Cdkn1b, Chuk, Mdm2, Mkrn1, Tsc2

Identifier: R-RNO-198323.1
